Organism: Rattus norvegicus
Source: Gene Ontology annotations
Aspect: molecular function
Evidence codes: ISO sequence orthology; ISS sequence or structural similarity

Genes annotated directly (1):
- Aqp1 (aquaporin 1): enables, ISS; ISO

GO term: nitric oxide transmembrane transporter activity
Enables the transfer of nitric oxide, nitrogen monoxide, from one side of a membrane to the other.
Identifier: GO:0030184
Parent terms: is a transmembrane transporter activity
